Factor: ZNF71 (zinc finger protein 71)
Species: Homo sapiens
Database: ChIP-Atlas target genes
Method: ChIP-seq peaks within 1 kb of the transcription start site, averaged over public experiments; at most 1,000 genes are listed

Genes ranked by mean peak score (1000):
RPS19, CASC3, RPL27, NME1-NME2, NME1, ITFG2, POLR2J3, STAT6, RPL23, TFPT, PRPF31, ITGB3BP, EFCAB7, ZMPSTE24, MTO1, BRWD1, ZBTB40, SF3A3, PHF8, CDK12, GBA1, DYNC2I2, SLC22A4, TTC1, STX16,
LRP6, NFYC, NUF2, NDUFS7, SMG7, AURKAIP1, KMT2D, ZNF790, ARL17B, ARL17A, ZNF567, REXO4, PAXBP1, USPL1, HMGB1, INCENP, SMAD5, ZNF566, ZBTB45, NAMPT, PEX39, MAN2C1, WBP1L, NHEJ1, DNA2,
DPP8, THOC3, VMAC, NDUFA11, TMBIM4, SMG5, VPS13B, TRDMT1, TRIP4, CCDC59, SLC24A1, INTS14, ZNF233, EIF2D, SLC35E2B, GMNN, SPRTN, EXOC8, HOXB13, SELENOH, LSR, NOP16, HIGD2A, MTF2, CFAP298-TCP10L,
CFAP298, DSTYK, TARS3, LONP2, ABCC11, CCNI, WDR45, BTN3A2, TEFM, ZFP30, ZNF829, ZNF568, COPS3, H4C15, H4C14, ZKSCAN2, POLG, ROBO3, EIF3E, BTN3A3, TVP23B, ZNF383, NT5DC1, CCAR2, WDR36,
FRA10AC1, DNAJB12, USP30, GOLGA3, TRMT2A, RANBP1, AP3B2, KCTD9, CDCA2, INTS2, TEX19, REX1BD, ZNF793, PAF1, PGS1, AP3S2, GTPBP3, INPP5F, SAMD4B, PSMD3, RRN3, DNAJC19, UBE3B, RPL5, SMAP2,
MTRFR, SOX8, LMF1, ZNF571, ZNF540, MRPS35, POLR3B, DMAP1, DCP1B, PCBP2, ATXN7L2, SYNCRIP, EXOSC8, RSPH3, GTF2H2C_2, GTF2H2, HEXIM1, ZNF181, MED23, GABPB2, STX18, SSBP1, PAPSS1, RPL37, RABGAP1L,
SRCAP, LOC730183, RAD52, RND1, ZNF260, CCDC91, ZSCAN22, ZCCHC24, TMEM41A, MRPS31, ZNF529, MDGA1, BNIP3, LMTK2, GNB2, DYRK1B, ZNF408, ARHGAP1, KDM5C, GGNBP2, AJUBA, HAGH, FAHD1, ATG101, DCAF10,
XPOT, BCL9, PAFAH2, MRPL48, HEXA, EIF1AD, EIF1, BANF1, MRPS14, METTL1, EEF1AKMT3, ZNF527, SRSF7, RPLP1, GTF2H4, ZFP14, COQ8A, IGDCC4, COPS9, ZNF292, RBM42, ANKRD36C, TOMM22, HDAC1, ZSCAN25,
NOL6, GSTA4, BAG6, ZNF576, IRGQ, CEBPG, FAM227B, DTWD1, DNAJC18, SPRYD7, SLC33A1, SLX9, DEPDC1B, RSPH4A, ZNF546, SLC25A53, PRKAB2, CHD1L, BLOC1S2, TPR, ODR4, ISG20, ZNF780A, SNRPB, CCDC97,
NOL7, ZNF850, PDE4A, ZNF382, STX6, NDUFA2, IK, COPS7A, TSC22D4, PSMD8, UBC, SNRNP35, NOL12, BMS1, PPP5D1P, CALM3, TP53BP2, MDM4, H2BC4, H2AC6, ZNF248, NUDT15, NDUFS3, KBTBD4, GTF2H2C,
FBXW4, EIF2B3, TSHZ2, KDM3A, SRFBP1, RAB11A, DCP1A, LOC112694756, ZNF565, ZNF146, CCDC88A, TMEM222, SUMF1, MRPL4, ZNF302, PSMD9, NUDCD3, HPD, YBEY, MCM3AP, ZSCAN32, ZNF174, KIF23, SUPT7L, SLC4A1AP,
RBBP5, PEX3, ADAT2, INKA2, DDX20, COG2, C1orf21, NRSN2, SLC35A3, CABIN1, WASHC2A, MRPL39, MCC, NMNAT1, MRPS23, LZIC, DNAJC16, NOTCH2NLC, CBR1, AGK, RPS4X, MRPL44, KLHL32, ZNF180, MCOLN1,
DRC8, CATSPERG, WTAP, TMEM248, SOD2, PKM, LNPEP, GTF3C5, CZIB, AP1G1, TMEM168, KMT2B, TTI2, ZNF573, PHIP, MYH7B, LAMP1, IL12B, GSS, B3GALNT2, FAM161B, COQ6, VPS33A, FBXO27, CWC25,
TRABD, SEMA6D, PAIP2, THG1L, MKLN1, KLHDC8B, ZNF461, POLE3, CNIH3, CCDC107, C9orf43, LSG1, IFNAR1, DNM1L, SIRT6, PPARGC1A, LAMTOR5, DNAJC9, CUL5, ANKRD24, SETD1A, PRELID2, SF3A1, PRR19, PAFAH1B3,
GCNT1, DUS3L, CCDC157, PYROXD1, CCNO, ZFP82, TSFM, MCIDAS, AUNIP, PRMT2, DPY19L4, WDR18, TMEM138, PRDM6, CYB561A3, ALG5, THAP10, LRRC49, UBE2Q1, NDUFB2, DNAJC25-GNG10, DNAJC25, ROBO2, PIGO, ARHGAP28,
SEC13, RBSN, PRRT4, PEPD, LMAN2, SLC39A3, MIER1, DNAI4, ARHGAP19, RCCD1, PCID2, DPP9, CUL4A, HUS1, TIPIN, N4BP2, LRFN2, H2BC26, H2AC25, AARS2, RPS29, RMND1, LZTR1, CPPED1, CLPP,
DCPH1, PMVK, ATAD3A, VTA1, NMBR, LRRC59, IPO13, LBX1, PTPRU, ZNF555, RPP14, LTN1, HTD2, ZNF45, ZNF335, MVK, ABCB10, ZNF165, SYS1, TMEM242, GTF3C6, ALDOA, DDX59, ZNF687, MIS18A,
CHD1, TUT1, TTC4, DUS2, DDX28, SRSF1, PPM1D, ASH1L, STK10, SMG8, NOL8, H2BC11, H2AC11, CENPP, ADGRE5, NR1H2, ZC3H6, UBE2I, SLC25A21, RTTN, MED21, CCNC, WDR62, THAP8, ANGEL2,
ZNF391, TMBIM6, KPNA2, DRG2, TRMO, POLR3G, NSUN4, MBLAC2, GPAM, POU2F1, NFIB, KAT8, SKP1, GRAP, ZKSCAN3, TNPO3, PNPLA6, ERAP1, RBM28, ISY1-RAB43, ISY1, TMEM259, DHX40, ARFGEF2, WNT8A,
THNSL1, ANKRD36, MRPL40, HIRA, KCTD15, IRAK1BP1, COX16, SNAP47, SIRT4, PRKAR1A, JMJD4, ZNF212, PGD, COIL, C17orf75, C10orf88, MLEC, TCF3, HNRNPA0, GFRA1, EXD2, DDX1, AGO3, VDAC2, TATDN3,
NSL1, MAP3K5, PRDX1, MRPL55, MPI, KLHL20, BLOC1S1, RPS26, BRPF1, ZCWPW1, MEPCE, GTF2H5, DDX41, ADPRS, RBL1, DISC1, ZNF48, VPS45, SIRT5, RPS15A, PPIL1, PKNOX1, WDR13, USP35, TMEM101,
SESN1, KCTD21, CEP57L1, PLD3, COX5A, C19orf47, TRUB2, SDHAF3, PWP1, HEMK2, KRAS, DCT, COQ4, TRIM15, PSMC4, PEMT, KLHL27, GGPS1, ERICH6, ARID4B, ABCA2, TARDBP, RFX1, HINT3, DHPS,
COQ10A, FAM53C, DENND4A, CDC25C, ANK3, ZDHHC14, TSC1, PNP, GFI1B, ZFP1, SKIC2, NELFE, L3HYPDH, JKAMP, TRAF6, RAG1, KDM7A, CSTF2T, ZNF345, ECE1, ATP5MC2, ADGRL1, STMP1, SFSWAP, HPS5,
GTF2H1, TBC1D13, SNRPE, PRPF38B, WASHC2C, RERG, FZD1, TRIM37, TPM3, STEAP2, FBXO22, CRNKL1, CFAP61, IFT56, PDCD6IP, NCKAP1L, INTS12, HEBP2, GSTCD, PARK7, HARS2, HARS1, CDC73, ZCCHC4, TNFRSF10D,
TBC1D30, SRSF11, NBN, LRRC40, COQ8B, CFAP206, TOR1AIP1, TMEM18, TDP2, ACOT13, VAMP1, STAT3, EPHX4, CBX1, MRPL27, FLNB, EME1, COMMD4, CEP135, ZNF570, ZNF569, TFCP2, MYLIP, MIGA2, COA6,
ZNF133, HNRNPH2, CDK5RAP1, ZSCAN30, UBOX5, PSME3, PLK3, PHLDB3, FASTKD5, ANP32E, TGFBR3, RNF207, GUK1, ANKRD13A, PROSER3, NSA2, MIB2, HSPB6, GFM2, CAPNS1, CAAP1, UTP3, TOB2, ETS2, CCNL1,
SIN3A, PARP1, MLF2, ASNS, IFT38, STAM2, CNIH4, ABL1, ADPGK, WWOX, SIRT2, PROX1, NFKBIB, KIAA1586, CUL2, CCT2, PIK3R3, STOML2, ATP5MC3, SMN2, SMN1, SLC30A5, GPR137, EED, CDIP1,
ZNF337, TXNDC15, RWDD1, PSMC5, PANK2, LATS1, GOLIM4, GABPA, FTSJ3, C15orf61, ATP5PF, ZNF3, RPL29, MRTO4, EMC1, SCAND1, RRP15, IQCH, AAGAB, ZNF71, UQCRQ, RNF220, KDM5A, GDF9, CYB561D1,
CCDC77, ADK, TMEM39B, S100A13, MATR3, KANSL3, CHTOP, ATG5, STBD1, SLC2A12, RPS14, CRTC2, ADSS2, VPS37A, TXLNB, P4HA1, CNOT7, CENPH, TYW3, SPEF2, LANCL2, CRYZ, ZNF232, ZBTB18, RPS3A,
TSLIG3C, CEP350, CAVIN1, ZZEF1, ZER1, TOE1, MUTYH, GPATCH1, CYB5D2, CADM4, SMG9, RITA1, DLAT, DDX54, WDR11, SMARCD2, SLC25A16, NDUFB3, LUC7L2, HYCC2, PPOX, POLR3D, FAM156B, FAM156A, CCDC174,
ARIH1, RNPEP, RAB5A, GOSR2, EXO1, EFHB, DCLRE1B, AP4B1, THEM4, TDG, STT3B, USE1, WHR1, IPO4, FAM133B, DXO, C1orf53, SNUPN, SNRPD3, NANP, KDSR, GUCD1, BLOC1S6, AVPI1, ANGEL1,
USP9X, RPS16, PARPBP, NUP37, NEURL2, MRS2, LYPD5, CTSA, RIMOC1, ZNF497, MUC1, KLHL12, ATR, AGBL3, PPP6R1, GNAI3, NUP153, HES4, ALDH9A1, WASF2, ETFRF1, DNAI7, CAT, RLIG1, AGL,
TCAIM, SRSF10, SAYSD1, SACM1L, TARBP2, PITX1, DMKN, TUBGCP3, SASS6, RPP21, PRR14, MTIF2, JOSD2, CACYBP, ARMH3, AMDHD1, ZDHHC17, SUGT1, STARD10, RPTOR, OTUD7B, GTF2B, FUS, FNTB, DTWD2,
DPY19L2, SNX14, HEXIM2, FAM234A, ZNF585B, ZNF384, FOXJ3, CETN3, PCNA, NUBP1, NTNG2, COX14, ALX1, ZSWIM9, WDR4, LSM14A, LIG1, BDP1, WASHC4, RAB18, GPR85, PLD6, HP1BP3, GTF3C4, ERO1B,
DDX31, ARNT, HEMK1, DHDDS, TACO1, SRRM2, RNF187, PPIP5K2, PFKM, NUP107, MCCC2, GIN1, TMEM208, TIMM22, FBXL9P, ODAD2, SOAT1, MOB4, MAF1, CNTRL, C5, ADAR, TMEM229B, PLEKHH1, OSGEP,
BIRC2, ATG7, APEX1, ZNF786, SRGAP3, GID4, ATPAF2, ALKBH3, WDR74, SLC39A11, PYURF, PIH1D2, PIGY, OTULIN, NKAPD1, HERC3, B9D1, PDE12, PAK4, NME2, LPCAT4, HEXB, ARHGEF7, TDRKH, MYG1,
DNAH14, CMBL, KPTN, CREBL2, ZNF428, PSD, PFKFB3, DNAJC28, CHMP7, WARS2, USP36, UBE2D3, TIMM50, TAMM41, RAB5B, PRRG2, NOSIP, NDUFA6, NCSTN, FANCI, FAM168A, COPA, SMPDL3A, PA2G4, OGDH,
NUDT9, NSD3, MRPS15, MRPL21, IGHMBP2, ELOVL2, ZNF425, ZNF398, TOMM34, TAF12, MAP4, ZNF624, ULBP1, SMIM13, MRPS2, MEMO1, HACD2, GPHRB, EIF3K, PIERCE1, RNF6, POLDIP3, IDE, AFF4, ADAM15,
SEPTIN2, NPEPPS, HDLBP, UBB, RPS7, PDE4DIP, INO80C, DNTTIP2, TNFRSF21, TBL3, MSL2, GRPEL2, RBM22, RAB11FIP2, PDXDC1, MTR, LTA4H, CAMK2N1, YTHDF2, PRRC2A, DPY19L3, SKA3, MRPL57, CNBP, C2orf42,
ZNF644, PSTK, PRDX6, PMF1-BGLAP, PMF1, C18orf32, ARL14EP, CUL7, CLPB, AHCYL1, ACYP2, USP15, UIMC1, MFAP3, FAM114A2, BRF2, SDHAF1, OCIAD1, ERBB3, CRELD1, PPP4R3A, ERCC6L2, DDX18, ZNF420, TTLL7
